Organism: Saccharomyces cerevisiae S288C
Source: Alliance of Genome Resources disease annotations
Evidence codes: IEA electronic annotation

Associated genes (2):
- MNN4 (Mnn4p): implicated via orthology, IEA based on FKTN (Hsa)
- MNN14 (Mnn14p): implicated via orthology, IEA based on FKTN (Hsa)

Disease: muscular dystrophy-dystroglycanopathy type B4
A muscular dystrophy-dystroglycanopathy type B characterized by muscular dystropy resulting from impaired glycosylation of dystroglycan in the absence of intellectual impairment that has material basis in homozygous or compound heterozygous mutation in the FKTN gene on chromosome 9q31.2.
Identifier: DOID:0112379
Synonyms: congenital muscular dystrophy-dystroglycanopathy without impaired intellectual development, type B4; congenital muscular dystrophy, FKTN-related; MDDGB4; MUSCULAR DYSTROPHY-DYSTROGLYCANOPATHY (CONGENITAL WITHOUT INTELLECTUAL DISABILITY), TYPE B4; muscular dystrophy-dystroglycanopathy (congenital without mental retardation), type B, 4
Parent terms: is a autosomal recessive disease; is a muscular dystrophy-dystroglycanopathy type B
